Exercise-induced muscle fatigue
Homo sapiens, Human Phenotype Ontology gene annotations

An abnormally increased tendency towards muscle fatigue induced by physical exercise.

Identifier: HP:0009020
Parent terms: is a Increased muscle fatiguability

Genes with this phenotype in their diseases (12):
- CACNA1S (calcium voltage-gated channel subunit alpha1 S): Hypokalemic periodic paralysis (ORPHA:681, frequent); Thyrotoxic periodic paralysis (ORPHA:79102, frequent)
- AMPD1 (adenosine monophosphate deaminase 1): Adenosine monophosphate deaminase deficiency (ORPHA:45, very frequent)
- SCN4A (sodium voltage-gated channel alpha subunit 4): Hypokalemic periodic paralysis (ORPHA:681, frequent)
- PGK1 (phosphoglycerate kinase 1): Glycogen storage disease due to phosphoglycerate kinase 1 deficiency (ORPHA:713, frequent)
- TRAPPC11 (trafficking protein particle complex subunit 11): Intellectual disability-hyperkinetic movement-truncal ataxia syndrome (ORPHA:369847, frequent)
- GABRA3 (gamma-aminobutyric acid type A receptor subunit alpha3): Thyrotoxic periodic paralysis (ORPHA:79102, frequent)
- AMPD3 (adenosine monophosphate deaminase 3): Adenosine monophosphate deaminase deficiency (ORPHA:45, very frequent)
- PFKM (phosphofructokinase, muscle): glycogen storage disease VII (OMIM:232800, 1/1)
- DBH (dopamine beta-hydroxylase): Dopamine beta-hydroxylase deficiency (ORPHA:230, frequent)
- SLC16A1 (solute carrier family 16 member 1): metabolic myopathy due to lactate transporter defect (OMIM:245340)
- KCNJ18 (potassium inwardly rectifying channel subfamily J member 18): Thyrotoxic periodic paralysis (ORPHA:79102, frequent)
- KCNE3 (potassium voltage-gated channel subfamily E regulatory subunit 3): Hypokalemic periodic paralysis (ORPHA:681, frequent)
